Organism: Schizosaccharomyces pombe
Source: PomBase single-locus phenotype annotations

Genes whose perturbation gives this phenotype (6):
- amo1 (nuclear rim protein Amo1): amo1delta (deletion, microscopy) PMID:15797925
- klp5 (kinesin-8 family plus-end directed microtubule motor Klp5): klp5delta (deletion, microscopy) PMID:18799626
- klp6 (kinesin-8 family plus-end directed microtubule motor Klp6): klp6delta (deletion, microscopy) PMID:18799626; klp6delta (deletion, microscopy) PMID:24530531
- rst2 (DNA-binding transcription factor, glucose starvation sensing, Rst2): rst2+ (wild_type, Overexpression, microscopy) PMID:29316864
- tea1 (cell end marker Tea1): tea1delta-200 (partial_amino_acid_deletion, Not assayed or wild type, microscopy) PMID:12034771; tea1delta-100 (partial_amino_acid_deletion, Not assayed or wild type, microscopy) PMID:12034771; tea1delta-150 (partial_amino_acid_deletion, Not assayed or wild type, microscopy) PMID:12034771
- tea2 (kinesin family plus-end directed microtubule motor Tea2): tea2-E366A (amino_acid_mutation, Not assayed or wild type, microscopy) PMID:12894167; tea2delta (deletion, microscopy) PMID:15177031; tea2-G223E (amino_acid_mutation, Not assayed or wild type, microscopy) PMID:12894167

Further genes annotated to more specific terms (2):
mod5, nda3

Phenotype: normal protein localization to microtubule cytoskeleton during mitotic interphase
A cell phenotype observed in the vegetative growth phase of the life cycle in which the localization of a protein to the microtubule cytoskeleton is normal (i.e. indistinguishable from wild type) during interphase of the mitotic cell cycle.
Identifier: FYPO:0003185
Synonyms: normal protein localisation to microtubule cytoskeleton during mitotic interphase; normal protein localization to microtubule cytoskeleton during interphase during vegetative growth
Parent terms: is a normal protein localization to cytoskeleton during vegetative growth
Child terms with annotated genes: normal protein localization to microtubule plus-end (2)
